# vitamin K-dependent clotting factors, combined deficiency of, type 1

Organism: Homo sapiens
Source: GenCC gene-disease validity submissions

Genes (2):
- VKORC1 (vitamin K epoxide reductase complex subunit 1): supportive (autosomal recessive, Orphanet) PMID:14765194
- GGCX (gamma-glutamyl carboxylase): strong (autosomal recessive, Ambry Genetics); definitive (autosomal recessive, ClinGen) PMID:2617472 PMID:9166845; strong (autosomal recessive, Labcorp Genetics (formerly Invitae)) PMID:15287948 PMID:17110937; supportive (autosomal recessive, Orphanet) PMID:16720838; 1 more

Identifier: MONDO:0010187
